Organism: Homo sapiens
Source: Alliance of Genome Resources disease annotations
Evidence codes: IAGP association of genotype and phenotype; IEA electronic annotation

Associated genes (1):
- PRF1 (perforin 1): implicated, IAGP PMID:12060139; IAGP | implicated via orthology, IEA based on Prf1 (Mmu)

Disease: familial hemophagocytic lymphohistiocytosis 2
A hemophagocytic lymphohistiocytosis that has material basis in an autosomal recessive mutation of the PRF1 gene on chromosome 10q22.1.
Identifier: DOID:0110922
Synonyms: FHL2; HLH2; HPLH2
Parent terms: is a autosomal recessive disease; is a Familial Hemophagocytic Lymphohistiocytoses
